regulation of histone ubiquitination
Homo sapiens, Harmonizome dataset GO Biological Process Annotations

Any process that modulates the frequency, rate or extent of the addition of a ubiquitin group to a histone protein. (Gene Ontology, GO_0033182)

Link: http://amigo.geneontology.org/amigo/term/GO:0033182
Set type: biological process
Association: gene-biological process associations from curated gene annotations
Measurement: association by literature curation

Genes (8):
CDK9, CTR9, OTUB1, RNF20, RNF40, TRIP12, UBE2N, UBR5
